Organism: Canis lupus familiaris
Source: Gene Ontology annotations
Aspect: biological process
Evidence codes: IBA biological aspect of ancestor; IEA electronic annotation

Genes annotated directly (1):
- MTRR (5-methyltetrahydrofolate-homocysteine methyltransferase reductase): involved in, IBA; IEA

Genes annotated directly: involved in, IEA (6):
BPHL CBS MARS1 MMUT MTR NOX4

Further genes annotated to more specific terms (10):
A0A8I3NL75, ADI1, AHCY, AHCYL1, AHCYL2, APIP, BLMH, CTH, ENOPH1, MRI1

GO term: homocysteine metabolic process
The chemical reactions and pathways involving homocysteine, the amino acid alpha-amino-gamma-mercaptobutanoic acid. Homocysteine is an important intermediate in the metabolic reactions of its S-methyl derivative, methionine.
Identifier: GO:0050667
Synonyms: Hcy metabolic process; Hcy metabolism; homocysteine metabolism
Parent terms: is a sulfur amino acid metabolic process; is a non-proteinogenic amino acid metabolic process
Child terms with annotated genes: transsulfuration (1); L-methionine cycle (8); L-homocysteine catabolic process (3)
